antennal mechanosensory and motor center AMMC Db1 neuron
Drosophila melanogaster, Alliance of Genome Resources curated wild-type expression

Descending bilateral neuron whose cell body is located in the cell body rind on the posterior region of the inferior bridge. The primary neurite extends anterioventrolaterally and bifurcates in the superior posterior slope (SPS). The lateral branch projects ventrolaterally to form postsynaptic terminals in the ipsilateral antennal mechanosensory and motor center (AMMC) zones B, C and E, and gnathal ganglion. The medial branch crosses the midline dorsally to the esophagus, turns posterioventrally and forms presynaptic terminals in the gnathal ganglion and inferior posterior slope (IPS). It then exits the brain, projecting into the thoracic-abdominal ganglion.

Identifier: FBbt:00111493
Synonyms: AMMC-Db1
Parent terms: is a supraesophageal ganglion neuron; is a adult descending neuron; is a adult CNS neuron; part of adult central nervous system

Genes expressed here (1):
- Rcd-1r (Rcd-1 related): (adult stage, in situ reporter) PMID:26762251
